Gene set: QIMR-WIL
Species: Homo sapiens
Database: Harmonizome dataset GDSC Cell Line Gene Expression Profiles
Description: disease: leukemia, myeloblastic (Cell Line Ontology, CLO_0008680)
Set type: cell line
Association: gene-cell line associations by differential expression of gene across cell lines
Measurement: gene expression by microarray

High expression (246):
PSME2 ACTB MAP3K10 UBE2N TNFSF11 UMOD KIR3DX1 GAPDH ACTL7A MTDH PTPN6 OR7C2 TNFRSF13B RAN HNRNPD RAB8A ATP5IF1 GRAP2 GPRC5D CD53 KMT5A MUC8 BMP2K FCER2 HMGN3
RPA4 TRIAP1 CTRL TEC FGD2 NRAP KIR2DL1 DBI PHB2 IL5 STIMATE ITGB7 NEU3 CCL25 HLA-DPA1 TRPC5 SUB1 SELL SRSF2 VPS33A SNX11 HAAO ITFG2 MEF2C TLR7
PRMT1 GRM3 TNFRSF17 BMP10 TGFBRAP1 SNRPG PPIH PPCDC TUBA1C TRAF1 PPIA IGLC2 ZBTB32 PARP3 VPS37B AKAP5 TPI1 KCNIP4 MS4A1 NDUFA7 NCAPD2 GOT2 HNRNPK APOBEC3C GDF2
FXN RABGAP1L RPS15 METTL8 NIPA2 ICOSLG DTNB TNFSF14 RPL41 SKAP1 B2M NDUFA9 MVK RPS2 HUNK TRDMT1 HCLS1 HNRNPU PRRG3 IGKC ARL6IP4 CFL1 MAP4K1 SCAMP2 ZNF589
CCDC28B REL TMA7 CXXC1 ENTPD1 CCR1 PRKACG PTMA KLHL18 CNMD CCIN ATP5MC3 ONECUT1 GPR45 TNIP3 RPLP0 MMP19 PNLIPRP1 CMKLR1 ATXN2L HRH2 HLA-DRB4 KCNJ10 TMSB4Y ANXA6
FAM90A1 RUNX3 SART3 ZNF35 PUS1 PFN1 MED26 TNFAIP8 LMX1B ACTG1 SIPA1L1 HMGB1 ATXN8OS PA2G4 CNTN2 PZP SIDT1 CORO1A SLC6A4 PARP11 DBF4B MGAT5 KIR3DL3 XRCC6 DENND1C
BTG4 PABPC4 SP140 SLC15A3 EBI3 KLK3 TYK2 ELAVL1 NDUFA3 H2BC14 RNF19A CHI3L2 CD48 CCDC69 KNL1 ISCU JCHAIN SLAMF1 ZBP1 CCR3 FOXH1 CDC25A KCNC4 CSK RPL23A
SNCB IBSP FNBP1 BATF3 GBF1 THG1L P2RY10 SPINK2 ZNF384 LDHB VDR RPL12 SRM MRM3 FAM76A DUSP22 HLA-DRB1 RBM14 PLEK GPR183 IL27RA NABP2 STAT6 PHYHIP DENND4A
PSMB8 CCNF ERN1 TERT TEP1 TFEB MEPE TRAF3IP3 CD80 FCGR2B SIGLEC8 RPL32 LAPTM5 GRB2 LILRB1 APOBEC3G PPEF2 IFNAR2 CPB1 SHCBP1 PDYN PDE6G DDX39A RASGRP3 SOX21
FAABTP SLC17A1 RBPJL TMSB10 ARPC5L MMP20 DUS2 ARID5A PILRA PPP1R12A HUWE1 CCL4 ATP5F1B SS18L2 IRF4 KIAA1217 NOL6 TSFM GLYAT TUBA1B PMCH

Low expression (187):
ZFYVE16, GOLGA1, OSBPL1A, TOM1L1, CCSER2, TRIM2, LAPTM4A, CKLF, FAM8A1, NCKAP1, TCFL5, ADCY9, HBP1, SYNGR1, TP53BP2, FZD4, NBPF10, TEX2, DPY19L1, LTBR, TPMT, SERINC1, TRIM45, ARL4D, NFIL3,
BZW2, ZNF250, NGRN, CTNNBIP1, GAS2L1, ZCCHC14, TMEM14B, FOXO3, LIN7B, RANBP9, LRP12, MLF1, JADE3, BACE1, ARL4A, KANK2, MAFF, BLTP1, ZNF239, ASAP2, OLR1, SATB2, CSPG5, RHEB, TXNRD3,
MID1IP1, RGS2, NCS1, DPY19L4, MPP1, MECOM, SPIDR, RIPOR1, SHB, VCPIP1, SFXN3, ADGRA2, PPT2, FNBP1L, TRIM23, SOCS5, PTTG1IP, ITGB1, RFNG, STX1A, SERPINE2, STK39, CCNJ, PIK3C2A, ITM2B,
TAF12, ACO1, PRR7, TGFB1I1, BPESC1, ANKMY2, PICALM, CERS2, SDCBP, TSC22D1, TSPO, LRRC31, OAT, UTY, EFNB3, SIGLEC6, LTK, CLCN3, PRKCI, PRPSAP1, MPHOSPH6, ZMYM1, HSBP1, S100A13, RCN2,
HEBP1, DNAJB1, OR7E156P, MMUT, RB1CC1, PAPSS2, MORC3, HBEGF, MAP3K2, ASPH, MOCOS, IL17RC, MARCKSL1, KCTD20, VPS26A, NR1D2, ZFYVE9, CBY1, DBN1, MXRA7, SLC41A3, CRY1, ANK3, ITPRID2, RAB31,
MAP1LC3B, KDM5B, MED23, TTC33, EPHX1, BCL6, STAM, P3H4, AKAP12, LMBRD1, GOLM1, SMPDL3A, GLE1, GPC1, ASB13, B3GNT1, BACH1, APP, SVIL, YIPF3, PTS, PINK1, TAX1BP1, TSPAN13, ZNF532,
TSPAN3, CDC42EP2, PDLIM7, RNF11, AQP3, SCARB2, DDAH2, DNAL4, MEIS3P1, CALU, LCMT1, ALDH1B1, WWC1, DRC9, LSM14B, RASGRF1, ROCK2, RRP15, PTPN12, EXOC2, GRIK2, MOB4, UBR2, PATJ, GOLGA5,
VCL, IFT22, CNN3, POU4F2, CTNND1, ENAH, OBSL1, KIF3C, POLR1F, BTBD3, ABCD3, LIG4
